T cell, Kidney, Renal Cell Carcinoma
Mus musculus, CellMarker 2.0

Cell Ontology: CL:0000084
Papers: HIF-1伪 and HIF-2伪 differently regulate tumour development and inflammation of clear cell renal cell carcinoma in mice. Nature communications 2020 (PMID 32807776)
Tissue: Kidney
Condition: Renal Cell Carcinoma

Marker genes (1):
- Cd69 (CD69 antigen): experiment (PMID 32807776)
